GO term: UDP-glucuronate transmembrane transporter activity
Species: Homo sapiens
Database: Gene Ontology annotations
Description: Enables the transfer of a UDP-glucuronic acid from one side of a membrane to the other. UDP-glucuronic acid is a substance composed of glucuronic acid in glycosidic linkage with uridine diphosphate.
Identifier: GO:0005461
Synonyms: UDP-glucuronic acid transmembrane transporter activity
Parent terms: is a pyrimidine nucleotide-sugar transmembrane transporter activity; is a carboxylic acid transmembrane transporter activity
Aspect: molecular function
Evidence codes: IBA biological aspect of ancestor; TAS traceable author statement

Genes annotated directly (2):
- SLC35D1 (solute carrier family 35 member D1): enables, TAS; IBA
- SLC35D2 (solute carrier family 35 member D2): enables, IBA
